Organism: Aspergillus nidulans FGSC A4
Source: Gene Ontology annotations
Aspect: biological process
Evidence codes: IBA biological aspect of ancestor

Genes annotated directly (2):
- ANIA_00210 (apyrase): involved in, IBA
- ANIA_01082 (guanosine diphosphatase): involved in, IBA

GO term: ribonucleoside triphosphate catabolic process
The chemical reactions and pathways resulting in the breakdown of a ribonucleoside triphosphate, a compound consisting of a nucleobase linked to a ribose sugar esterified with triphosphate on the sugar.
Identifier: GO:0009203
Synonyms: ribonucleoside triphosphate breakdown; ribonucleoside triphosphate catabolism; ribonucleoside triphosphate degradation
Parent terms: is a nucleoside phosphate catabolic process
